Organism: Mus musculus
Source: Gene Ontology annotations
Aspect: biological process
Evidence codes: IMP mutant phenotype

Genes annotated directly (1):
- Bco2 (beta-carotene oxygenase 2): acts upstream of or within, IMP (occurs in intestine) PMID:25701869

Further genes annotated to more specific terms (1):
Rpe65

GO term: xanthophyll metabolic process
The chemical reactions and pathways involving xanthophylls, oxygen-containing carotenoids.
Identifier: GO:0016122
Synonyms: xanthophyll metabolism
Parent terms: is a carotenoid metabolic process
Child terms with annotated genes: xanthophyll biosynthetic process (1); xanthophyll catabolic process (1)
